# B cells, Bladder

Organism: Mus musculus
Source: singleCellBase
Tissue: Bladder

Markers, PMID 32460812 (4):
- Blnk (B cell linker)
- Cd19 (CD19 antigen)
- Cd79a (CD79A antigen (immunoglobulin-associated alpha))
- Cd79b (CD79B antigen)

Papers: Single-cell RNA sequencing reveals the tumor microenvironment and facilitates strategic choices to circumvent treatment failure in a chemorefractory bladder cancer patient
